Disease: crescentic glomerulonephritis
Species: Mus musculus
Database: Alliance of Genome Resources disease annotations
Description: A syndrome of the kidney that is characterized by a rapid loss of renal function involving severe injury to the kidneys' glomeruli, with many of the glomeruli containing characteristic glomerular crescents (crescent-shaped scars).
Identifier: DOID:13139
Synonyms: RPGN
Parent terms: is a acute proliferative glomerulonephritis; is a syndrome; is a rapidly progressive glomerulonephritis
Evidence codes: IEA electronic annotation

Associated genes (14):
- Mmp3 (matrix metallopeptidase 3): marker via orthology, IEA based on Mmp3 (Rno)
- Ccr5 (C-C motif chemokine receptor 5): marker via orthology, IEA based on CCR5 (Hsa)
- Magi2 (membrane associated guanylate kinase, WW and PDZ domain containing 2): marker via orthology, IEA based on Magi2 (Rno)
- Mmp9 (matrix metallopeptidase 9): marker via orthology, IEA based on Mmp9 (Rno)
- Fcgr3 (Fc receptor, IgG, low affinity III): implicated via orthology, IEA based on Fcgr2a (Rno)
- Mtor (mechanistic target of rapamycin kinase): implicated via orthology, IEA based on Mtor (Rno)
- Jund (jun D proto-oncogene, AP-1 transcription factor subunit): marker via orthology, IEA based on Jund (Rno)
- Ccl2 (C-C motif chemokine ligand 2): implicated via orthology, IEA based on Ccl2 (Rno)
- Mmp12 (matrix metallopeptidase 12): marker via orthology, IEA based on Mmp12 (Rno)
- Il1b (interleukin 1 beta): implicated via orthology, IEA based on Il1b (Rno)
- Il1rn (interleukin 1 receptor antagonist): implicated via orthology, IEA based on IL1RN (Hsa)
- Csf1r (colony stimulating factor 1 receptor): implicated via orthology, IEA based on Csf1r (Rno)
- Ccl3 (C-C motif chemokine ligand 3): marker via orthology, IEA based on CCL3 (Hsa), Ccl3 (Rno)
- Ackr1 (atypical chemokine receptor 1): marker via orthology, IEA based on ACKR1 (Hsa)
